Organism: Homo sapiens
Source: Harmonizome dataset DGIdb Drug Targets 2026
Set type: drug
Association: protein-drug associations by data aggregation and curation
Measurement: association by data aggregation

Genes (18):
- MMP21 (matrix metallopeptidase 21)
- ADAM12 (ADAM metallopeptidase domain 12)
- MMP26 (matrix metallopeptidase 26)
- ADAM9 (ADAM metallopeptidase domain 9)
- MMP17 (matrix metallopeptidase 17)
- MMP16 (matrix metallopeptidase 16)
- MMP15 (matrix metallopeptidase 15)
- MMP14 (matrix metallopeptidase 14)
- ADAM10 (ADAM metallopeptidase domain 10)
- MMP8 (matrix metallopeptidase 8)
- MMP3 (matrix metallopeptidase 3)
- MMP7 (matrix metallopeptidase 7)
- MMP12 (matrix metallopeptidase 12)
- ADAM17 (ADAM metallopeptidase domain 17)
- MMP13 (matrix metallopeptidase 13)
- MMP9 (matrix metallopeptidase 9)
- MMP2 (matrix metallopeptidase 2)
- MMP1 (matrix metallopeptidase 1)

Gene list: ILOMASTAT
Link: https://dgidb.org/results?searchType=drug&searchTerms=ILOMASTAT
